microRNA set: sterol transfer activity (GO:0120015)
Species: Homo sapiens
Database: miEAA, GO Annotations indirect mature

microRNAs (37):
- hsa-miR-124-3p
- hsa-miR-1252-5p
- hsa-miR-130a-3p
- hsa-miR-130b-3p
- hsa-miR-142-3p
- hsa-miR-203a-3p
- hsa-miR-2467-3p
- hsa-miR-301a-3p
- hsa-miR-301b-3p
- hsa-miR-3154
- hsa-miR-3157-5p
- hsa-miR-3179
- hsa-miR-335-5p
- hsa-miR-365a-3p
- hsa-miR-3666
- hsa-miR-4295
- hsa-miR-4422
- hsa-miR-4510
- hsa-miR-454-3p
- hsa-miR-4671-3p
- hsa-miR-4691-3p
- hsa-miR-505-3p
- hsa-miR-5197-3p
- hsa-miR-5680
- hsa-miR-6073
- hsa-miR-6077
- hsa-miR-6127
- hsa-miR-6129
- hsa-miR-6130
- hsa-miR-6133
- hsa-miR-6507-5p
- hsa-miR-6760-5p
- hsa-miR-6770-5p
- hsa-miR-6835-3p
- hsa-miR-6873-5p
- hsa-miR-6878-5p
- hsa-miR-7852-3p
